Organism: Rattus norvegicus
Source: Gene Ontology annotations
Aspect: biological process
Evidence codes: IBA biological aspect of ancestor; IDA direct assay; IEA electronic annotation; IEP expression pattern; IMP mutant phenotype; ISO sequence orthology

Genes annotated directly (8):
- Gfpt1 (glutamine fructose-6-phosphate transaminase 1): involved in, IMP PMID:8349040
- Grb10 (growth factor receptor bound protein 10): involved in, IDA PMID:11223174
- Inpp5k (inositol polyphosphate-5-phosphatase K): involved in, IBA; IEA; ISO
- Insr (insulin receptor): involved in, IEP PMID:26300412
- LOC120093063 (sperm motility kinase-like): involved in, IBA
- Mir15b (microRNA 15b): acts upstream of, ISO
- Mir195 (microRNA 195): acts upstream of, ISO
- Prkag3 (protein kinase AMP-activated non-catalytic subunit gamma 3): acts upstream of or within, ISO

Genes annotated directly: involved in, ISO (5):
- Enpp1 (ectonucleotide pyrophosphatase/phosphodiesterase 1)
- Gsk3b (glycogen synthase kinase 3 beta)
- Mir1 (microRNA 1)
- Mir1a-1 (microRNA 1a-1)
- Pask (PAS domain containing serine/threonine kinase)

GO term: negative regulation of glycogen biosynthetic process
Any process that stops, prevents, or reduces the frequency, rate or extent of the chemical reactions and pathways resulting in the formation of glycogen.
Identifier: GO:0045719
Synonyms: down regulation of glycogen biosynthetic process; down-regulation of glycogen biosynthetic process; downregulation of glycogen biosynthetic process; negative regulation of glycogen anabolism; negative regulation of glycogen biosynthesis; negative regulation of glycogen formation
Parent terms: is a regulation of glycogen biosynthetic process; is a negative regulation of macromolecule biosynthetic process; is a negative regulation of glycogen metabolic process
Regulates: negatively regulates glycogen biosynthetic process
